Organism: Homo sapiens
Source: miEAA, miRBase Seed family mature

microRNAs (1):
- hsa-miR-2054

microRNA set: UGUAAUA
